dimethylglycine dehydrogenase activity
Mus musculus, Gene Ontology annotations

Catalysis of the reaction: N,N-dimethylglycine + electron-transfer flavoprotein + H2O = sarcosine + formaldehyde + reduced electron-transfer flavoprotein.

Identifier: GO:0047865
Parent terms: is a oxidoreductase activity, acting on the CH-NH group of donors, flavin as acceptor
Aspect: molecular function
Evidence codes: IBA biological aspect of ancestor; IEA electronic annotation; ISO sequence orthology

Genes annotated directly (1):
- Dmgdh (dimethylglycine dehydrogenase precursor): enables, IEA; IBA; ISO
